Organism: Homo sapiens
Source: Enrichr library COVID-19 Related Gene Sets 2021
Set type: gene sets from coronavirus studies: infection signatures, host interactors and screen hits
Resource: https://maayanlab.cloud/covid19/

Genes (37):
GLUD1, ACSL4, RPL19, CAMLG, PIK3C3, AHCYL1, EXT1, MTRNR2L9, THBS4, DNM2, DTD1, ZBTB32, PTDSS1, POP1, ITGB6, CDC50A, PHIP, PSMB7, KRT19, LRRC71, TMEM41B, MAPKAPK3, SALL2, BAP1, DSTYK,
OSBPL9, CCZ1B, CEP350, SERPINA11, HSD17B12, NR2F6, FGB, CAPSL, PMPCA, PINK1, PTPN23, MAPK4

Gene list: 40 SARS-CoV-2 host factor genes from genome-wide CRISPR screen in Huh7 cells from Baggen et al.
